DNA-templated transcription initiation
Homo sapiens, miEAA, miRPathDB GO Biological process mature

microRNAs (39):
hsa-let-7b-5p, hsa-miR-101-3p, hsa-miR-106a-5p, hsa-miR-130a-3p, hsa-miR-130b-3p, hsa-miR-138-5p, hsa-miR-139-5p, hsa-miR-144-3p, hsa-miR-145-5p, hsa-miR-155-5p, hsa-miR-17-5p, hsa-miR-181a-5p, hsa-miR-18a-5p, hsa-miR-195-5p, hsa-miR-196a-5p, hsa-miR-199a-3p, hsa-miR-199a-5p, hsa-miR-200a-3p, hsa-miR-203a-3p, hsa-miR-203a-5p, hsa-miR-205-5p, hsa-miR-206, hsa-miR-20b-5p, hsa-miR-22-3p, hsa-miR-30a-5p,
hsa-miR-34a-5p, hsa-miR-34b-5p, hsa-miR-34c-5p, hsa-miR-449a, hsa-miR-488-5p, hsa-miR-494-3p, hsa-miR-497-5p, hsa-miR-518c-3p, hsa-miR-6749-5p, hsa-miR-708-5p, hsa-miR-9-3p, hsa-miR-92a-1-5p, hsa-miR-92a-3p, hsa-miR-93-5p
